Organism: Danio rerio
Source: Alliance of Genome Resources disease annotations
Evidence codes: IEA electronic annotation

Associated genes (1):
- lnpep (leucyl and cystinyl aminopeptidase): marker via orthology, IEA based on LNPEP (Hsa)

Further genes annotated to more specific terms (1):
strada

Disease: polyhydramnios
A placenta disease that is characterized by an excess of amniotic fluid in the amniotic sac.
Identifier: DOID:8488
Synonyms: hydramnios
Parent terms: is a placenta disease
Child terms with annotated genes: polyhydramnios, megalencephaly, and symptomatic epilepsy (1)
